GTF3A (general transcription factor IIIA)
Homo sapiens, ChEA3, GTEx co-expression library

Content: the 300 genes whose expression follows the factor's most closely across GTEx samples

Co-expressed genes (300):
NDUFV2, NDUFA12, NDUFB10, TMEM126A, PRADC1, MRPL15, NDUFV3, NDUFS6, ECSIT, UQCR11, NDUFB9, NDUFA6, COX17, MRPS7, NDUFB3, BOLA3, SPAG7, NDUFB11, NDUFA7, TIMM21, COX5A, PLPP7, CHCHD10, KGD4, FUNDC2,
CHCHD4, CHCHD3, ATP5PF, MTLN, MRPL58, POLR2J, ACTN2, SDHB, ATP5PD, SLC25A11, TCAP, TNNC1, PARVB, UQCR10, COX7A1, EMC6, COX6A2, COX7B, NDUFAB1, SRL, MRPL20, MRPL12, TIMM8B, COX6B1, MRPS17,
SGCG, UQCRFS1, NDUFB6, ATP5F1D, LSM10, FITM1, ATP5MK, NDUFA2, COQ3, NDUFB1, MRPS24, HIGD2A, SMPX, GTF3C6, UQCRQ, MALSU1, AK1, TMEM143, EIF2B3, NDUFA1, NDUFS7, MYOM1, UBE2D4, MDH2, MRPS33,
FXN, XTBD1, SMIM26, HAX1, MRPS28, VDAC1, NDUFB4, MTERF3, COX5B, PTGES3L, C19orf47, NDUFB5, UNC45B, COPS5, GADD45GIP1, TRIM54, ATP5MC1, IDH2, SLC25A4, UQCC2, ATP5ME, ATP5MF, ATP5PO, SLIRP, CKMT2,
MRPL1, CISD1, RP9, NDUFA9, LDB3, TACO1, S100A1, SMYD1, NDUFB7, PSMB6, HRC, UQCRHL, MB, CYC1, LTAP1, SMIM30, HSPB3, COX14, NDUFAF4, MRPL46, PDE4DIP, MLYCD, PDHX, ADPRHL1, DCUN1D2,
MTIF3, HCCS, PAM16, MRPS9, DMAC1, NNT, COQ10A, MYOM2, HADHB, DNAJC19, PGM1, MRPS18B, MYOM3, ZNF106, GOT2, TIMMDC1, STYXL2, PDHB, UBL4A, NDUFAF1, NRAP, SAMM50, NAA10, ALPK2, ASB10,
NDUFB2, NIPSNAP2, NDUFA8, PDHA1, POPDC3, RTN4IP1, ASB11, SYNPO2L, LMOD2, MRPL2, TIMM10, VDAC3, MACROD1, EEF1A2, MRPS11, CMC1, RNFT1-DT, MRPL24, MRPL16, SNRNP25, FH, RPP25L, MYPN, PSMD7, POLR3GL,
YAF2, GYS1, NFU1, NDUFA3, ANO5, RPL3L, NDUFS5, MAPKAPK3, MAPDA, TRPT1, CCDC43, FABP3, ENDOG, GNPAT, RBM24, COX8A, UQCRH, PRKAA2, EIF3K, USP28, ETFA, RRAGD, SMIM20, ACO2, PPP2R3B,
CLPP, PROB1, TIMM17A, MTCP1, FSD2, PTGES2, MYO18B, TOMM40L, FBXO40, BTBD1, OBSCN, PACSIN3, CMYA5, CS, BZW2, UQCRC2, ZSCAN16-AS1, UQCRC1, PRKAG1, ESRRA, TRDN, RILPL1, UQCRB, POLDIP2, DTWD2,
NDUFAF5, ATP5MG, PFKM, CAV3, SNAPIN, ZC3HC1, OGDH, HSPB7, NDUFC1, GOT1, HSDL2, THAP4, NDUFS3, RBM18, SNAPC5, PRKACA, COXFA4, IMMT, LRRC39, MRPS10, CYCS, QRSL1, MRPS23, MIMS1, COX7C,
RAD23A, POMP, DLAT, NDUFS4, COQ5, MRPL21, MRPS30, LMOD3, TMEM182, MYOZ2, NDUFS8, COX10, SDHA, MRPL40, MTRES1, MRPS16, HHATL, APOBEC2, MFN2, COA6, LRRC2, NDUFS1, PSMA7, FKBP3, PRKN,
COX6C, MSRB2, ATP2A2, HADHA, ECH1, TTC1, RPP14, ATP5MJ, DMAC2, CIAO2B, ALPK3, TXLNB, TSR3, COQ9, ENO3, ADSL, KPNA4, TMEM11, MRS2, KBTBD12, SH3BGR, RPUSD4, LINC01128, LRRC14B, SCHIP1
